GO term: aldehyde-lyase activity
Species: Candida albicans SC5314
Database: Gene Ontology annotations
Description: Catalysis of the cleavage of a C-C bond in a molecule containing a hydroxyl group and a carbonyl group to form two smaller molecules, each being an aldehyde or a ketone.
Identifier: GO:0016832
Parent terms: is a carbon-carbon lyase activity
Child terms with annotated genes: fructose-bisphosphate aldolase activity (1); threonine aldolase activity (2); sphinganine-1-phosphate aldolase activity (1); indole-3-glycerol-phosphate lyase activity (1)
Aspect: molecular function
Evidence codes: IEA electronic annotation

Genes annotated directly (1):
- FBA1 (fructose-bisphosphate aldolase): enables, IEA

Further genes annotated to more specific terms (4):
- CAALFM_C303680WA (sphinganine-1-phosphate aldolase)
- CAALFM_CR04880WA (threonine aldolase)
- GLY1 (Gly1p)
- TRP3 (bifunctional anthranilate synthase/indole-3-glycerol-phosphate synthase)
